C10orf53 (Homo sapiens): relations recorded in MSigDB transcription factor motif sets

C10orf53 has its expression controlled by HSF1; MIF; MYB; NR3C1; RFX1; SP1.